mRNA metabolic process (GO:0016071)
Saccharomyces cerevisiae, YeastEnrichr library GO Biological Process 2018

Set type: genes annotated to a Gene Ontology biological process

Genes (20):
SPT5, AI1, SNM1, PFS2, CFT1, QRI5, CLP1, RPM2, MTF2, PCF11, AEP3, EAP1, NCA2, BFR1, SSD1, CBT1, RNA14, DIS3, SPT4, SGN1
